Compound: MASITINIB
Species: Homo sapiens
Database: Probes & Drugs

Targets (34):
- FGFR2 (fibroblast growth factor receptor 2): inhibitor
- KIT (KIT proto-oncogene, receptor tyrosine kinase): inhibitor; biochemical pActivity 7.4
- NQO2 (N-ribosyldihydronicotinamide:quinone dehydrogenase 2): biochemical pActivity 6.33
- ACOX1 (acyl-CoA oxidase 1): biochemical pActivity 7.85
- FRK (fyn related Src family tyrosine kinase): biochemical pActivity 6.62
- SRC (SRC proto-oncogene, non-receptor tyrosine kinase): inhibitor; biochemical pActivity 6.05
- FGFR3 (fibroblast growth factor receptor 3): inhibitor; drug target
- YES1 (YES proto-oncogene 1, Src family tyrosine kinase): biochemical pActivity 6.24
- LCK (LCK proto-oncogene, Src family tyrosine kinase): biochemical pActivity 7.51
- PDGFRB (platelet derived growth factor receptor beta): inhibitor; biochemical pActivity 6.1
- ERBB2 (erb-b2 receptor tyrosine kinase 2): biochemical pActivity 5.92
- LYN (LYN proto-oncogene, Src family tyrosine kinase): biochemical pActivity 7.21
- PIM1 (Pim-1 proto-oncogene, serine/threonine kinase): biochemical pActivity 5.89
- MAP3K20 (mitogen-activated protein kinase kinase kinase 20): biochemical pActivity 6.11
- DDR1 (discoidin domain receptor tyrosine kinase 1): biochemical pActivity 7.01
- HCK (HCK proto-oncogene, Src family tyrosine kinase): biochemical pActivity 6.16
- BRAF (B-Raf proto-oncogene, serine/threonine kinase): biochemical pActivity 5.75
- FGFR1 (fibroblast growth factor receptor 1): inhibitor
- SLC25A6 (solute carrier family 25 member 6): biochemical pActivity 8.22
- CSF1R (colony stimulating factor 1 receptor): biochemical pActivity 6.98
- PDGFRA (platelet derived growth factor receptor alpha): inhibitor; biochemical pActivity 6.27
- BCR (BCR activator of RhoGEF and GTPase): biochemical pActivity 7.11
- ABL2 (ABL proto-oncogene 2, non-receptor tyrosine kinase): biochemical pActivity 6.7
- EPHA8 (EPH receptor A8): biochemical pActivity 5.75
- ABL1 (ABL proto-oncogene 1, non-receptor tyrosine kinase): biochemical pActivity 7.78
- REP: biochemical pActivity 5.6; cellular pActivity 5.6
- BLK (BLK proto-oncogene, Src family tyrosine kinase): biochemical pActivity 6.82
- EGFR (epidermal growth factor receptor): biochemical pActivity 5.89
- PIM3 (Pim-3 proto-oncogene, serine/threonine kinase): biochemical pActivity 6.14
- EPHA3 (EPH receptor A3): biochemical pActivity 5.6
- FYN (FYN proto-oncogene, Src family tyrosine kinase): biochemical pActivity 6.85
- FGR (FGR proto-oncogene, Src family tyrosine kinase): biochemical pActivity 6.19
- RIOK2 (RIO kinase 2): biochemical pActivity 5.77
- DDR2 (discoidin domain receptor tyrosine kinase 2): biochemical pActivity 6.49
